Set: TG(20:4(5Z,8Z,11Z,14Z)/18:1(9Z)/20:4(8Z,11Z,14Z,17Z))
Species: Homo sapiens
Database: Harmonizome dataset HMDB Metabolites of Enzymes
Link: http://www.hmdb.ca/metabolites/HMDB54128
Set type: metabolite
Association: protein-metabolite associations by manual literature curation
Measurement: association by literature curation

Genes (34):
- LPL (lipoprotein lipase)
- MGLL (monoglyceride lipase)
- PNPLA4 (patatin like domain 4, phospholipase and triacylglycerol lipase)
- APOA5 (apolipoprotein A5)
- CD36 (CD36 molecule (CD36 blood group))
- CPT2 (carnitine palmitoyltransferase 2)
- CES1 (carboxylesterase 1)
- CPT1A (carnitine palmitoyltransferase 1A)
- PLB1 (phospholipase B1)
- MTTP (microsomal triglyceride transfer protein)
- APOE (apolipoprotein E)
- APOA1 (apolipoprotein A1)
- PNLIP (pancreatic lipase)
- PNLIPRP1 (pancreatic lipase related protein 1)
- LIPG (lipase G, endothelial type)
- APOA4 (apolipoprotein A4)
- APOC3 (apolipoprotein C3)
- LIPC (lipase C, hepatic type)
- LIPA (lipase A, lysosomal acid type)
- LIPF (lipase F, gastric type)
- SLC27A1 (solute carrier family 27 member 1)
- PNLIPRP2 (pancreatic lipase related protein 2 (gene/pseudogene))
- P4HB (prolyl 4-hydroxylase subunit beta)
- DGAT2 (diacylglycerol O-acyltransferase 2)
- MOGAT1 (monoacylglycerol O-acyltransferase 1)
- PNPLA3 (patatin like domain 3, 1-acylglycerol-3-phosphate O-acyltransferase)
- MOGAT2 (monoacylglycerol O-acyltransferase 2)
- CEL (carboxyl ester lipase)
- CETP (cholesteryl ester transfer protein)
- DGAT1 (diacylglycerol O-acyltransferase 1)
- CPT1B (carnitine palmitoyltransferase 1B)
- MOGAT3 (monoacylglycerol O-acyltransferase 3)
- LIPE (lipase E, hormone sensitive type)
- APOB (apolipoprotein B)
